# pontocerebellar hypoplasia type 6

Organism: Homo sapiens
Source: GenCC gene-disease validity submissions

Genes (1):
- RARS2 (arginyl-tRNA synthetase 2, mitochondrial): strong (autosomal recessive, Ambry Genetics); strong (autosomal recessive, Labcorp Genetics (formerly Invitae)) PMID:17847012 PMID:20635367; strong (autosomal recessive, Laboratory for Molecular Medicine); supportive (autosomal recessive, Orphanet); 3 more

Identifier: MONDO:0012683
